intussusceptive angiogenesis
Mus musculus, miEAA, miRPathDB GO Biological process mature

microRNAs (6):
- mmu-miR-125b-2-3p
- mmu-miR-148a-3p
- mmu-miR-148b-3p
- mmu-miR-152-3p
- mmu-miR-1960
- mmu-miR-201-5p
